# FOXI3 (forkhead box I3)

Organism: Homo sapiens
Source: ChEA3 tissue library, lymphatic
Content: genes co-expressed with the factor in samples of this tissue

Co-expressed genes (300):
CH17-60O17.11 IGHVII-44-2D FTLP10 RP11-428G5.7 OR8S1 PNLIPP1 OR7A17 HNRNPA3P15 UPF3AP3 FAM221B RP11-267N12.2 PIWIL2 IZUMO2 PXT1 PRMT8 ZIK1P1 RPL23AP35 NUCLEOLINP1 RP11-883G10.1 AC016894.1 RPL34P6 KLF3P1 PRSS40A TBX4 SUN3
CCDC62 RBBP8P1 NONOP2 RP11-109M19.4 IGKV1D-16 MKI67P1 ARHGAP19-SLIT1 AC062016.2 NDUFA8P1 SDHDP2 AANAT FAM197Y8 RP11-428L21.2 RP4-673D20.5 RPL26P35 MTNR1B RP11-142L1.3 CYCSP32 TUBB4BP2 AP000662.9 RP11-378G13.2 MIPEPP1 KRT8P34 RBMY2FP RPS3P2
CTB-10G5.1 CYP2B7P IFNA5 RP5-1073F15.1 RP11-491H9.4 AC010522.1 RP11-417N10.5 RP3-342P20.2 HMGN1P36 AL645728.1 AL590762.11 MYL12BP2 MAGEA10 TRAJ17 RP11-544M22.3 EIF2S2P5 RPS20P15 RP11-829H16.5 ARFGEF2 AC013267.1 CHRNB3 RPS15AP10 RP11-807E13.2 RP1-223H12.5 AC006195.2
RP11-383F6.1 TDRD12 LTV1P1 OR52U1P NDUFB5P1 TRAJ30 RP11-300D11.3 PSMD10P1 PANO1 RPS4XP14 CLN6 GSTT4 RP11-46H11.2 RP3-391O22.3 RP11-573M3.3 POU5F1P6 PPM1D CNBD2 NUBP1 RP11-77K12.7 CYCSP55 AP001258.5 RP11-792A8.3 BNIP3P27 RP11-114G11.3
RP11-212D19.5 AL132640.1 RPL7P41 TRAJ4 PTH2R P2RX3 RP11-708L7.9 RPS17P5 RP13-130D24.1 CTD-2623N2.3 ART1 CTBP2P4 RP11-588L15.1 AMD1P4 EBAG9P1 GS1-124K5.10 ZG16 CTHRC1P1 CTBP2P6 RP11-96O20.4 MTND3P1 AC074019.2 ZNF519P4 TATDN3 FAM228A
FAM197Y6 RP4-604A21.1 ZNF284 RP11-684B2.3 CHST10 ENPP7P8 UBE2CP2 ZCCHC7 AC011742.3 RP11-597G23.1 AC079248.1 MGAT4EP HNRNPA1P3 BOLL MTND4P23 AARD SLC22A9 RP4-631H13.6 RPL35P2 BCL2L12 BNIP3P28 CTD-2349B8.1 ZNF157 GAPDHP62 RP11-483G21.3
RP11-718B12.5 AL355480.2 VRTN CT55 RP11-314N13.10 PLSCR2 RP11-545M17.2 RP11-478C6.4 NSRP1P1 STX8P1 AC005176.2 MTCO3P21 TARM1 MYL7 AKR1D1 CTD-3116E22.6 RP1-27O5.3 AMT IGHVII-44-3 SLC19A4P SLC60A1 GDPD4 CEACAM22P RP11-420K14.3 AL353662.1
RP11-1109M24.14 TMED11P ATP5MGL SNRPGP4 SRSF12 TPM4P1 CHRNB1 TMEM105 NECAP1 RP11-182I10.1 TRAJ8 CDH10 LHX4 RP11-77H9.1 CTC-512J12.7 TMPRSS11BNL OR10AE1P RPL12P18 PABPC1P3 RP11-29H23.5 RP1-37M3.8 RP11-266I3.1 MAPK6P3 CTC-308K20.4 OFCC1
VSNL1 RP11-423E7.1 CTB-20D2.1 FAM9B RP11-30L15.4 BCLAF1P2 RP11-668G10.2 RP11-383J24.2 NDUFB8P2 GPR25 SPACA7 RP11-386I23.1 RP11-15P13.1 HYKK RP11-368M16.3 CLEC9A SLC5A5 SMTNL1 AMBN RAB7B RP11-406H23.5 DUSP28 ECT2L CADM4 RP5-837O21.2
RP11-322D14.1 RP11-401N16.2 MOBP KIF6 SLC18A1 CLDN20 RP11-92K2.2 MTCO2P2 COX7CP1 FRMD7 ZSCAN10 PPP1R13B AC107081.1 RP5-1000K24.2 PABPC1P1 IGKV3D-20 RP11-692M12.5 HYAL4 TRAJ10 OR7E128P AL356289.1 PLEKHD1 DPPA3 FITM1 PABPC1L2A
RP11-253I19.4 DNAI3 PAIP1P1 SLC14A2 TMEM210 ARHGAP42P5 AC092933.4 CRYGS ZNF365 RP11-570L14.1 RP11-849H4.2 AKR1B10P2 RTBDN AL022397.1 GIT1 AC074141.3 HMGN1P3 ZNF562 RP11-457M11.6 AGGF1P8 GJB2 TMEM179B RP11-294O2.1 FAM197Y2 LRRD1
CNTN6 AF111168.1 SETP6 MAS1 AGBL4 FZD10 AC008522.1 MEGF11 STAC2 CEP192 RP1-272E8.1 SKIC2 AC073657.1 RLIMP1 SAXO4 AC008686.1 ASLP1 RHOT1 ABC7-42418200C9.1 AC138645.1 TM4SF20 KRT18P59 RP3-453I5.2 RP11-712B9.6 FOXL2NB
